Immune thrombocytopenia ORPHA:3002
Homo sapiens, Enrichr library Orphanet Augmented 2021

Set type: genes associated with a disease
Resource: http://www.orphadata.org/

Genes (101):
- MS4A14 (membrane spanning 4-domains A14)
- LRRC25 (leucine rich repeat containing 25)
- LY86 (lymphocyte antigen 86)
- TMEM273 (transmembrane protein 273)
- LAPTM5 (lysosomal protein transmembrane 5)
- ALOX5 (arachidonate 5-lipoxygenase)
- CD300LF (CD300 molecule like family member f)
- LST1 (leukocyte specific transcript 1)
- MNDA (myeloid cell nuclear differentiation antigen)
- NFAM1 (NFAT activating protein with ITAM motif 1)
- TYROBP (transmembrane immune signaling adaptor TYROBP)
- LILRB4 (leukocyte immunoglobulin like receptor B4)
- APOBR (apolipoprotein B receptor)
- HK3 (hexokinase 3)
- CD53 (CD53 molecule)
- FGD2 (FYVE, RhoGEF and PH domain containing 2)
- FCGR2A (Fc gamma receptor IIa)
- NCF4 (neutrophil cytosolic factor 4)
- CLEC12A (C-type lectin domain family 12 member A)
- ITGAM (integrin subunit alpha M)
- CD300A (CD300a molecule)
- LILRA1 (leukocyte immunoglobulin like receptor A1)
- TAGAP (T cell activation RhoGTPase activating protein)
- JAML (junction adhesion molecule like)
- ARHGAP30 (Rho GTPase activating protein 30)
- CD180 (CD180 molecule)
- CCR1 (C-C motif chemokine receptor 1)
- CSF1R (colony stimulating factor 1 receptor)
- LILRB1 (leukocyte immunoglobulin like receptor B1)
- FGL2 (fibrinogen like 2)
- CLEC7A (C-type lectin domain containing 7A)
- PIK3R6 (phosphoinositide-3-kinase regulatory subunit 6)
- SPI1 (Spi-1 proto-oncogene)
- CTSS (cathepsin S)
- NCF1C (neutrophil cytosolic factor 1C (pseudogene))
- CD300LB (CD300 molecule like family member b)
- NCF1B (neutrophil cytosolic factor 1B (pseudogene))
- MYO1F (myosin IF)
- IGSF6 (immunoglobulin superfamily member 6)
- TLR7 (toll like receptor 7)
- DOCK8 (dedicator of cytokinesis 8)
- FCGR3B (Fc gamma receptor IIIb)
- PILRA (paired immunoglobin like type 2 receptor alpha)
- CD163 (CD163 molecule)
- CD93 (CD93 molecule)
- WDFY4 (WDFY family member 4)
- NCKAP1L (NCK associated protein 1 like)
- VSIG4 (V-set and immunoglobulin domain containing 4)
- MS4A7 (membrane spanning 4-domains A7)
- CLEC10A (C-type lectin domain containing 10A)
- SIGLEC5 (sialic acid binding Ig like lectin 5)
- FGR (FGR proto-oncogene, Src family tyrosine kinase)
- IL10RA (interleukin 10 receptor subunit alpha)
- HSPA7 (heat shock protein family A (Hsp70) member 7 (pseudogene))
- SLC11A1 (solute carrier family 11 member 1)
- HCK (HCK proto-oncogene, Src family tyrosine kinase)
- SIGLEC7 (sialic acid binding Ig like lectin 7)
- AIF1 (allograft inflammatory factor 1)
- MS4A4A (membrane spanning 4-domains A4A)
- CSF3R (colony stimulating factor 3 receptor)
- FCGR3A (Fc gamma receptor IIIa)
- CIITA (class II major histocompatibility complex transactivator)
- SIGLEC10 (sialic acid binding Ig like lectin 10)
- ITGB2 (integrin subunit beta 2)
- CR1 (complement C3b/C4b receptor 1 (Knops blood group))
- FCGR2B (Fc gamma receptor IIb)
- CSF2RB (colony stimulating factor 2 receptor subunit beta)
- AOAH (acyloxyacyl hydrolase)
- CD84 (CD84 molecule)
- DPEP2 (dipeptidase 2)
- LILRB2 (leukocyte immunoglobulin like receptor B2)
- FCER1G (Fc epsilon receptor Ig)
- SIGLEC9 (sialic acid binding Ig like lectin 9)
- MS4A6A (membrane spanning 4-domains A6A)
- GAPT (GRB2 binding adaptor protein, transmembrane)
- F13A1 (coagulation factor XIII A chain)
- CD86 (CD86 molecule)
- LCP2 (lymphocyte cytosolic protein 2)
- MPEG1 (macrophage expressed 1)
- CYBB (cytochrome b-245 beta chain)
- PIK3R5 (phosphoinositide-3-kinase regulatory subunit 5)
- PTPRC (protein tyrosine phosphatase receptor type C)
- C1orf162 (chromosome 1 open reading frame 162)
- BIN2 (bridging integrator 2)
- FPR1 (formyl peptide receptor 1)
- ITGAX (integrin subunit alpha X)
- CYTH4 (cytohesin 4)
- LYZ (lysozyme)
- FCGR2C (Fc gamma receptor IIc (gene/pseudogene))
- RNASE6 (ribonuclease A family member 6)
- SASH3 (SAM and SH3 domain containing 3)
- NCF1 (neutrophil cytosolic factor 1)
- BTK (Bruton tyrosine kinase)
- TLR8 (toll like receptor 8)
- PARVG (parvin gamma)
- NCF2 (neutrophil cytosolic factor 2)
- EVI2B (ecotropic viral integration site 2B)
- PLEK (pleckstrin)
- FCN1 (ficolin 1)
- P2RY13 (purinergic receptor P2Y13)
- SIGLEC14 (sialic acid binding Ig like lectin 14)
